Term: limb
Species: Homo sapiens
Database: TISSUES (Jensen lab), knowledge channel; confidence from 1 to 5
Description: 1. One of the projecting paired appendages (as wings) of an animal body used especially for movement and grasping but sometimes modified into sensory or sexual organs. 2. A leg or arm of a human being.
Identifier: BTO:0001492
Parent terms: part of whole body
Child terms with annotated genes: foot (1); forelimb (1); hindlimb (1)
Aspect: BrendaTissueOBO

Genes annotated directly (1):
- KRT9 (keratin 9): confidence 4, UniProtKB-RC
